# nucleotide biosynthetic process

Organism: Bos taurus
Source: Gene Ontology annotations
Aspect: biological process
Evidence codes: IEA electronic annotation

The chemical reactions and pathways resulting in the formation of nucleotides, any nucleoside that is esterified with (ortho)phosphate or an oligophosphate at any hydroxyl group on the glycose moiety; may be mono-, di- or triphosphate; this definition includes cyclic-nucleotides (nucleoside cyclic phosphates).

Genes annotated directly: involved in, IEA (9):
- G5E6K1
- NME2 (NME/NM23 nucleoside diphosphate kinase 2)
- NMNAT1 (nicotinamide nucleotide adenylyltransferase 1)
- NMNAT2 (nicotinamide nucleotide adenylyltransferase 2)
- PRPS1 (phosphoribosyl pyrophosphate synthetase 1)
- PRPS1L1 (phosphoribosyl pyrophosphate synthetase 1 like 1)
- PRPS2 (phosphoribosyl pyrophosphate synthetase 2)
- PRPSAP1 (phosphoribosyl pyrophosphate synthetase associated protein 1)
- PRPSAP2 (phosphoribosyl pyrophosphate synthetase associated protein 2)

Further genes annotated to more specific terms (125):
A0A3Q1M7G3, A0AAA9S5Y6, A0AAA9TPG3, A0ABI0NL44, A0ABI0NZB8, A0ABI0P0L4, ADA, ADCY1, ADCY10, ADCY2, ADCY3, ADCY4, ADCY5, ADCY6, ADCY7, ADCY8, ADCY9, ADK, ADSL, ADSS1, ADSS2, AFMID, AK1, AK2, AK3,
AK4, AK9, AMPD1, AMPD2, AMPD3, APRT, ASPDH, ATIC, ATP5F1A, ATP5F1B, ATP5F1C, ATP5F1D, ATP5F1E, ATP5MC1, ATP5MC2, ATP5MC3, ATP5ME, ATP5MF, ATP5MG, ATP5PB, ATP5PD, ATP5PF, ATP5PO, ATP6, ATP8,
CAD, CDA, CDADC1, CMPK1, CMPK2, COX11, CTPS1, CTPS2, DCK, DGUOK, DHODH, DTYMK, DUT, E1BA06, FLAD1, GART, GMPS, GUCY1A1, GUCY1A2, GUCY1B1, GUCY2C, GUCY2D, GUCY2F, GUK1, HAAO,
HPRT1, IDO2, IMPDH1, IMPDH2, KMO, KYNU, LOC101906916, LOC132343201, LOC132345003, LOC132345191, LOC788745, LOC790312, NADK, NADSYN1, NAMPT, NAPRT, NME1, NME3, NME4, NME5, NME6, NME7, NME9, NPPA, NPPB,
NPPC, NPR1, NPR2, NUDT2, PAICS, PAPSS1, PAPSS2, PFAS, PNP, PPAT, QPRT, RFK, RRM1, RRM2, SHMT1, SLC25A13, TGFB1, TK1, TYMS, UCK1, UCK2, UCKL1, UMPS, UPP1, UPP2

Identifier: GO:0009165
Synonyms: nucleotide anabolism; nucleotide biosynthesis; nucleotide formation; nucleotide synthesis
Parent terms: is a nucleotide metabolic process; is a nucleoside phosphate biosynthetic process
Child terms with annotated genes: purine nucleotide biosynthetic process (108); pyrimidine nucleotide biosynthetic process (32); cyclic nucleotide biosynthetic process (22); ribonucleotide biosynthetic process (100); 2'-deoxyribonucleotide biosynthetic process (13); pyridine nucleotide biosynthetic process (16); nucleotide salvage (24); flavin adenine dinucleotide biosynthetic process (1)
